positive regulation of endosome to plasma membrane protein transport (GO:1905751)
Homo sapiens, miEAA, GO Annotations indirect mature

microRNAs (60):
hsa-miR-4294, hsa-miR-7843-3p, hsa-miR-127-5p, hsa-miR-6511a-5p, hsa-miR-6847-3p, hsa-miR-6761-5p, hsa-miR-4251, hsa-miR-6752-3p, hsa-miR-6514-3p, hsa-miR-8055, hsa-miR-6501-5p, hsa-miR-5698, hsa-miR-580-3p, hsa-miR-192-5p, hsa-miR-4284, hsa-miR-298, hsa-miR-1267, hsa-miR-4790-3p, hsa-miR-526b-5p, hsa-miR-4466, hsa-miR-5186, hsa-miR-578, hsa-miR-122-5p, hsa-miR-6770-5p, hsa-miR-6812-3p,
hsa-miR-1827, hsa-miR-7106-3p, hsa-miR-4746-3p, hsa-miR-541-5p, hsa-miR-1910-3p, hsa-miR-487a-3p, hsa-miR-675-5p, hsa-miR-143-5p, hsa-miR-4635, hsa-miR-6811-3p, hsa-miR-4762-3p, hsa-miR-4303, hsa-miR-4423-5p, hsa-miR-7977, hsa-miR-129-5p, hsa-miR-4493, hsa-miR-154-3p, hsa-miR-383-3p, hsa-miR-744-3p, hsa-miR-214-5p, hsa-miR-605-3p, hsa-miR-6126, hsa-miR-215-5p, hsa-miR-4649-3p, hsa-miR-3650,
hsa-miR-132-3p, hsa-miR-504-3p, hsa-miR-4329, hsa-miR-1253, hsa-miR-7113-3p, hsa-miR-24-3p, hsa-miR-26b-5p, hsa-miR-8057, hsa-miR-1279, hsa-miR-367-5p
